Organism: Homo sapiens
Source: Harmonizome
Statements describing functions of genes distilled from biomedical publications

ipratropium: SLC22A4, SLC22A5
  A propanoate ester that has formula C20H30NO3. (Chemical Entities of Biological Interest Ontology, CHEBI_5956)
intraspecies: PGAM3P, PRNP, SLC6A3
methylnaltrexone: OPRM1, S1PR3
pitting: ENAM, MMP3, PLA2G7, TSC2
infantum: CCR1, CD209
fundic: GNAS, PLA2G2A, PTGER3
paip2: PAIP2, VEGFA
  poly(A) binding protein interacting protein 2.  (NCBI Entrez Gene Database, 51247)
corticotrophin: CRH, CRHR2, NR3C1
scce: KLK5, KLK7, SPINK5
immortality: CDKN1A, CDKN2A, CDKN2B, TERT
mir181a1: CEBPA, MIR181A1
g15: GNA15, RBM5, SHH, SMO
mir3715p: MIR200C, MIR371A, PRP4K
papulosa: FGFR3, PIK3CA
enoxaparin: CXCL12, CXCR4, F10, F2
lsd: DRD2, FBXW7, MCOLN1
suit2: INSIG2, SERPINE2, SPINT1
trisaccharide: B4GALT1, DBP, GAL3ST4, GC
cerulean: CRYBB2, CRYGD, MIP, SNCA
p97s: VCP, YOD1
clara: HBB, MYC, SCGB1A1, SCGB3A2, SFTPD, SPDEF
mir136: BCL2, MIR136, MTDH, PPP2R2A
incompetence: ACE2, HCN4, IL6, NPPB, TNF
biventricular: AGTR1, DSP, NPPB
p636x106: ARMS2, CFH
ph1: AGXT, AKT1, NDUFS3, PIK3CB
scidhu: CCL18, IL7
maptau: MAPT, STMN1
sirt2mediated: H3-4, SIRT2
mmp11607dupg: MMP1, MMP3

Collection: GeneRIF Biological Term Annotations
